GO term: pyridoxal transmembrane transport
Species: Schizosaccharomyces pombe
Database: Gene Ontology annotations
Description: The process in which pyridoxal is transported across a membrane.
Identifier: GO:1903090
Parent terms: is a pyridoxal transport; is a vitamin transmembrane transport
Aspect: biological process
Evidence codes: IDA direct assay; IEA electronic annotation

Genes annotated directly (2):
- SPOM_SPCC576.17C (pyridoxamine/pyridoxine/pyridoxal transmembrane transporter): involved in, IEA
- bsu1 (vitatmin B6 import carrier Bsu1): involved in, IDA PMID:15701794
